Therapeutic Target Database, clinical trial target

Drugs by highest clinical status
Phase 2: BMS-986141
Phase 1: BMS-986120

Function: Pro-apoptopic protein capable of selectively inducing apoptosis in cancer cells, sensitizing the cells to diverse apoptotic stimuli and causing regression of tumors in animal models. Induces apoptosis in certain cancer cells by activation of the Fas prodeath pathway and coparallel inhibition of NF-kappa-B transcriptional activity. Inhibits the transcriptional activation and augments the transcriptional repression mediated by WT1. Down-regulates the anti-apoptotic protein BCL2 via its interaction with WT1. Seems also to be a transcriptional repressor by itself. May be directly involved in regulating the amyloid precursor protein (APP) cleavage activity of BACE1.
Synonyms: Prostate apoptosis response 4 protein; PRKC apoptosis WT1 regulator protein; PAR4
Gene: PAWR
Target: Prostate apoptosis response-4 (PAWR)
